# WP1601 Fluoropyrimidine Activity

Organism: Homo sapiens
Source: miEAA, miRWalk Pathways mature

microRNAs (77):
hsa-let-7a-5p, hsa-let-7b-5p, hsa-let-7g-5p, hsa-let-7i-5p, hsa-miR-1-3p, hsa-miR-100-5p, hsa-miR-103a-3p, hsa-miR-106b-5p, hsa-miR-10a-5p, hsa-miR-10b-5p, hsa-miR-1226-3p, hsa-miR-1229-3p, hsa-miR-124-3p, hsa-miR-125a-5p, hsa-miR-125b-5p, hsa-miR-1285-3p, hsa-miR-149-5p, hsa-miR-150-5p, hsa-miR-155-5p, hsa-miR-15a-5p, hsa-miR-15b-5p, hsa-miR-16-5p, hsa-miR-17-5p, hsa-miR-186-3p, hsa-miR-186-5p,
hsa-miR-188-5p, hsa-miR-18a-3p, hsa-miR-192-5p, hsa-miR-193b-3p, hsa-miR-194-5p, hsa-miR-197-3p, hsa-miR-214-3p, hsa-miR-215-5p, hsa-miR-221-3p, hsa-miR-222-3p, hsa-miR-23b-3p, hsa-miR-24-3p, hsa-miR-25-3p, hsa-miR-26a-5p, hsa-miR-26b-5p, hsa-miR-27a-3p, hsa-miR-29c-3p, hsa-miR-30a-5p, hsa-miR-30c-5p, hsa-miR-30d-5p, hsa-miR-320a-3p, hsa-miR-324-5p, hsa-miR-326, hsa-mir-328, hsa-miR-328-3p,
hsa-miR-335-5p, hsa-miR-342-3p, hsa-miR-34a-5p, hsa-miR-361-5p, hsa-miR-380-5p, hsa-miR-423-3p, hsa-miR-423-5p, hsa-miR-425-5p, hsa-miR-454-3p, hsa-miR-484, hsa-miR-485-5p, hsa-miR-503-5p, hsa-miR-504-5p, hsa-miR-519c-3p, hsa-miR-520h, hsa-miR-605-5p, hsa-miR-608, hsa-miR-612, hsa-miR-615-3p, hsa-miR-766-3p, hsa-miR-877-3p, hsa-miR-92a-3p, hsa-miR-93-3p, hsa-miR-935, hsa-miR-98-5p,
hsa-miR-99a-5p, hsa-miR-99b-5p
